# response to ketone

Organism: Homo sapiens
Source: Harmonizome dataset GO Biological Process Annotations 2023
Set type: biological process
Association: gene-biological process associations from curated gene annotations
Measurement: association by literature curation

Any process that results in a change in state or activity of a cell or an organism (in terms of movement, secretion, enzyme production, gene expression, etc.) as a result of a ketone stimulus. (Gene Ontology, GO_1901654)

Genes (21):
CCL21, YAP1, CCL19, HSD3B1, TGFBR3, NR1H3, ABHD2, SLIT1, UBE3A, ABCB4, TGFB1, TGFB2, TGFB3, WBP2, THBS1, CAV1, CSN1S1, CCR7, SLIT2, NKX3-1, HSD3B2

Link: http://amigo.geneontology.org/amigo/term/GO_1901654
